# keratinocyte activation

Organism: Macaca mulatta
Source: Gene Ontology annotations
Aspect: biological process
Evidence codes: IEA electronic annotation

A change in the morphology or behavior of a keratinocyte resulting from exposure to an activating factor such as a cellular or soluble ligand. Upon activation, keratinocytes become migratory and hyperproliferative, and produce growth factors and cytokines.

Genes annotated directly (3):
- CRNN (cornulin): involved in, IEA
- KRT2 (keratin 2): involved in, IEA
- NXPE3 (neurexophilin and PC-esterase domain family member 3): involved in, IEA

Identifier: GO:0032980
Parent terms: is a cell activation
